Gene set: GOBP_NEGATIVE_REGULATION_OF_OSTEOCLAST_DIFFERENTIATION
Species: Mus musculus
Database: MSigDB 2026.2.Mm, GO biological process
Description: negative regulation of osteoclast differentiation
Exact source: GO:0045671

Members (38):
Calca, Cartpt, Ccl3, Ceacam1, Cldn18, Clec2d, Clec2g, Clec2i, Ctnnb1, Erfe, Fbn1, Fbxw7, Fstl3, Gpr137, Gpr137b, Gpr55, Ifnb1, Ifng, Il4, Inpp4b, Inpp5d, Lrrc17, Ltf, Mafb, Nf1,
Pias3, Pik3r1, Pilrb1, Rab44, Sfrp1, Stac2, Tcta, Tjp2, Tmem178, Tnfaip6, Tnfrsf11b, Tob2, Ubash3b
